GO term: sphingophospholipase activity
Species: Saccharomyces cerevisiae S288C
Database: Gene Ontology annotations
Description: Catalysis of the hydrolysis of a sphingophospholipid.
Identifier: GO:0120570
Parent terms: is a phospholipase activity
Child terms with annotated genes: sphingomyelin phosphodiesterase activity (1); inositol phosphosphingolipid phospholipase activity (1)
Aspect: molecular function
Evidence codes: IEA electronic annotation

Genes annotated directly (1):
- ISC1 (inositol phosphosphingolipid phospholipase): enables, IEA
